Transcription factor: NFYC (nuclear transcription factor Y subunit gamma)
Species: Homo sapiens
Database: ChEA3, ARCHS4 co-expression library
Content: the 300 genes whose expression follows the factor's most closely across public RNA-seq samples

Co-expressed genes (300):
CAP1, PPT1, CITED4, COL9A2, SMAP2, BARX1, BMP8B, ITGB2, SPI1, MFSD2A, MYO1F, WAS, CYTH4, DOK3, NCF4, GMIP, GPSM3, MSRB1, ACTB, NFAM1, RAC2, VASP, FMNL1, LGALS9, HCK,
SIGLEC5, ABTB1, SHKBP1, FGD3, CFP, PILRA, IL6R, MOB3A, CORO1A, LAPTM5, RASGRP4, YBX1, LRRC25, LILRA2, FPR1, RPS6KA1, RHOG, ARHGAP30, ARRB2, PINLYP, RGS19, CXCR1, LILRB3, CEACAM3, PLCB2,
PTPN6, ICAM3, ZDHHC18, TCIRG1, CXCR2, PARVG, CD37, C5AR1, PRKCD, CYBA, CDC42BPB, NCF1C, AQP9, R3HDM4, NCF1, PLEKHO2, ATP6V0B, TNFRSF10C, FFAR2, TFEB, CSK, FGR, NADK, TYROBP, FRAT2,
FAM157A, CCDC88B, HCLS1, LSP1, MMP25, ADGRG3, ZYX, SIRPB2, FERMT3, STXBP2, SIRPB1, EXO5, TLR7, NCF1B, ATG16L2, PTAFR, ZMPSTE24, SIGLEC14, ADAM8, ARHGAP45, PARP10, CSF3R, LCP1, NCF2, DPEP2,
EFHD2, TALDO1, OSCAR, DOCK8, CD53, LILRA6, STK10, RGS14, ADGRE5, FAM78A, FPR2, SIPA1, NINJ1, ITGAX, IL17RA, FES, ADGRE3, SH3BP1, FRAT1, TNFRSF1B, FLOT2, ITGB1, CHI3L1, HLA-B, ADGRE2,
PHOSPHO1, CNPY3, HLA-C, SIGLEC9, NCKAP1, NRROS, GRK2, ARF1, SLC12A9, CA2, STK40, ALOX5, SF3B4, SECTM1, ARHGAP4, S1PR4, TGFB1, LILRB2, GLT1D1, MNDA, FCGR3B, P2RY13, ARAP1, ARHGAP27, ZNF467,
HRH2, LYN, HLA-E, APBB1IP, EVI2B, IFITM2, HLX, LCP2, LIMD2, CARD9, GPX1, PIK3CD, OAZ1, LAMB1, VAV1, APOBEC3A, GLIPR2, VNN2, UNC93B1, APP, LILRA5, PPP4C, TM9SF3, PSD4, MXRA7,
CCR1, ITGAV, SLAMF8, ARHGEF12, UQCRC1, DEF6, FCER1G, OXER1, DOCK1, PROK2, CCDC97, HCG27, RARA, THEMIS2, MXD1, PADI4, RAD23B, AKNA, PLEK, CCR3, B3GNT8, RIN3, SELL, PTPN11, LRCH4,
CEBPA, NLRP12, MX2, GRK6, IFI35, MEFV, LMAN1, TWF2, SCO2, YPEL3, FCHO1, JAML, DENND3, LAT2, PSTPIP1, ARHGAP35, LST1, IL6ST, CLTC, LYL1, CDC20, CLEC4E, IL1B, LITAF, TRIO,
TLR2, PLBD1, NAPA, SPTBN1, MYO1B, IPO7, RAB24, SLC25A39, ARPC4, MED25, LAMC1, FKBP10, UNC13D, CRIM1, SP2, EMILIN2, PPP1CA, ARHGAP25, HDLBP, ARHGEF1, SAP25, IRF5, AGTRAP, IFNGR2, RNF166,
BID, XPO6, MEF2D, SHOX2, MICAL1, OR52K3P, MYOF, DENND4B, CD300LF, PPIF, FCN1, ELF4, PRAM1, DST, FSTL1, DYSF, NUMB, AP5B1, KTN1, LILRA1, COPE, SHISA5, FOLR3, ANKRD13D, PUF60,
SYK, GNG12, PTPRK, PISD, PANK3, TBC1D10C, CLEC12A, MTMR14, SASH3, ATP6V1F, IMPDH1, HK3, INPP5D, FLNB, GCA, RASGRP2, NBEAL2, HVCN1, CNOT12, CPPED1, WIPF1, TEAD1, MYO1D, ABCA7, COTL1
